Set: substrate-independent telencephalic tangential migration
Species: Homo sapiens
Database: Harmonizome dataset GO Biological Process Annotations 2015
Description: The process where neuronal precursors migrate tangentially in the telencephalon, primarily guided by interactions that do not require cell-cell contact. (Gene Ontology, GO_0021826)
Link: http://amigo.geneontology.org/amigo/term/GO:0021826
Set type: biological process

Genes (8):
ARL13B, DRD2, ARX, DRD1, FEZF2, RAC1, CNTN2, LHX6
